ubiquinol-6 biosynthesis from 4-hydroxybenzoate (eukaryotic)
Saccharomyces cerevisiae, YeastCyc, ConsensusPathDB

Genes (5):
COQ5, COQ3, COQ6, COQ2, CAT5
